CDC20 (Saccharomyces cerevisiae): relations recorded in curated interaction databases

CDC20 interacts with BUB1 (IntAct/BioGRID) [PMID 10704439, 11726501, 17634282]; BUB3 (IntAct/BioGRID) [PMID 11726501, 14660704, 15879521]; CCR4 (BioGRID) [PMID 29158339]; CCT2 (IntAct/BioGRID) [PMID 11805837, 12887895]; CCT3 (IntAct/BioGRID) [PMID 11805837]; CCT4 (IntAct/BioGRID) [PMID 11805837, 14660704]; CCT5 (IntAct/BioGRID) [PMID 11805837]; CCT6 (IntAct/BioGRID) [PMID 14660704]; CCT7 (IntAct/BioGRID) [PMID 11805837, 14660704]; CCT8 (IntAct/BioGRID) [PMID 11805837, 14660704]; CDC16 (BioGRID) [PMID 12887895, 21118994, 22940250]; CDC23 (BioGRID) [PMID 9501986, 15280225, 17634282, 25987604]; CDC26 (BioGRID) [PMID 10871278]; CDC27 (IntAct/BioGRID) [PMID 15879521, 15916961]; CDH1 (BioGRID) [PMID 9831566, 22079111]; DBF4 (BioGRID) [PMID 25287299]; LSP1 (IntAct/BioGRID) [PMID 16554755]; MDH1 (IntAct/BioGRID) [PMID 11805837]; REC8 (BioGRID) [PMID 12663816]; SGO1 (BioGRID) [PMID 25236599]; SSA2 (IntAct) [PMID 19536198]; TCP1 (IntAct/BioGRID) [PMID 11805837, 12887895]; TPK1 (BioGRID) [PMID 14743219].
CDC20 is in a complex with APC2 (IntAct) [PMID 9695848, 14681455, 15678131, 15797379, 16364911, 16896351]; BUB3 (IntAct) [PMID 14681455, 15879521, 17038540]; CDC16 (IntAct) [PMID 9695848, 14681455, 15678131, 15797379, 16364911, 16896351]; CDC23 (IntAct) [PMID 9695848, 14681455, 15678131, 15797379, 16364911, 16896351]; CDC26 (IntAct) [PMID 9695848, 14681455, 15678131, 15797379, 16364911, 16896351]; CDC27 (IntAct) [PMID 9695848, 14681455, 15678131, 15797379, 16364911, 16896351].